Gene set: spermidine metabolic process
Species: Homo sapiens
Database: Harmonizome dataset GO Biological Process Annotations 2023
Description: The chemical reactions and pathways involving spermidine, N-(3-aminopropyl)-1,4-diaminobutane. (Gene Ontology, GO_0008216)
Link: http://amigo.geneontology.org/amigo/term/GO_0008216
Set type: biological process
Association: gene-biological process associations from curated gene annotations
Measurement: association by literature curation

Genes (8):
- DHPS (deoxyhypusine synthase)
- HDAC10 (histone deacetylase 10)
- PAOX (polyamine oxidase)
- AMD1 (adenosylmethionine decarboxylase 1)
- SRM (spermidine synthase)
- SLC38A2 (solute carrier family 38 member 2)
- HDAC6 (histone deacetylase 6)
- SAT1 (spermidine/spermine N1-acetyltransferase 1)
